Neurogenic hypertension
Homo sapiens, Enrichr library Rare Diseases GeneRIF Gene Lists

Set type: genes associated with a disease
Resource: https://www.ncbi.nlm.nih.gov/gene/about-generif

Genes (9):
LPA ACE2 APOE TNFRSF11B TRPA1 CALCA AGTR1 SHH ACE
